Gene set: phosphatidylinositol 3-kinase complex, class iii
Species: Homo sapiens
Database: Harmonizome dataset COMPARTMENTS Text-mining Protein Localization Evidence Scores
Description: A phosphatidylinositol 3-kinase complex that contains a catalytic class III phosphoinositide 3-kinase (PI3K) subunit bound to a regulatory (adaptor) subunit. Additional adaptor proteins may be present. Class III PI3Ks have a substrate specificity restricted to phosphatidylinositol (PI). (Gene Ontology, GO_0035032)
Set type: cellular component
Association: protein-cellular component associations from automated text-mining of biomedical literature
Measurement: association by text-mining

Genes (59):
- PIK3C3 (phosphatidylinositol 3-kinase catalytic subunit type 3)
- BECN1 (beclin 1)
- UVRAG (UV radiation resistance associated)
- PIK3R4 (phosphoinositide-3-kinase regulatory subunit 4)
- MTOR (mechanistic target of rapamycin kinase)
- ATG14 (autophagy related 14)
- SGK3 (serum/glucocorticoid regulated kinase family member 3)
- NRBF2 (nuclear receptor binding factor 2)
- VPS36 (vacuolar protein sorting 36 homolog)
- INPP4B (inositol polyphosphate-4-phosphatase type II B)
- MAP4K3 (mitogen-activated protein kinase kinase kinase kinase 3)
- ATG9A (autophagy related 9A)
- ATG5 (autophagy related 5)
- ATG7 (autophagy related 7)
- CEACAM3 (CEA cell adhesion molecule 3)
- INPP5J (inositol polyphosphate-5-phosphatase J)
- ZFYVE26 (zinc finger FYVE-type containing 26)
- RRAGB (Ras related GTP binding B)
- SH3GLB1 (SH3 domain containing GRB2 like, endophilin B1)
- AMBRA1 (autophagy and beclin 1 regulator 1)
- RUBCN (rubicon autophagy regulator)
- AKT1 (AKT serine/threonine kinase 1)
- TNS1 (tensin 1)
- RAB21 (RAB21, member RAS oncogene family)
- RPS6KB1 (ribosomal protein S6 kinase B1)
- VMP1 (vacuole membrane protein 1)
- INPP5B (inositol polyphosphate-5-phosphatase B)
- ZFYVE1 (zinc finger FYVE-type containing 1)
- RHEB (Ras homolog, mTORC1 binding)
- SGK1 (serum/glucocorticoid regulated kinase 1)
- IL24 (interleukin 24)
- PTEN (phosphatase and tensin homolog)
- MAP1S (microtubule associated protein 1S)
- LRPPRC (leucine rich pentatricopeptide repeat containing)
- DAPK1 (death associated protein kinase 1)
- INPP5D (inositol polyphosphate-5-phosphatase D)
- DAP (death associated protein)
- PI3 (peptidase inhibitor 3)
- MAP4 (microtubule associated protein 4)
- EIF4EBP1 (eukaryotic translation initiation factor 4E binding protein 1)
- ATG16L1 (autophagy related 16 like 1)
- PLD1 (phospholipase D1)
- TLR4 (toll like receptor 4)
- CYBB (cytochrome b-245 beta chain)
- EPHB2 (EPH receptor B2)
- MYD88 (MYD88 innate immune signal transduction adaptor)
- IL13 (interleukin 13)
- CEACAM1 (CEA cell adhesion molecule 1)
- PNPLA2 (patatin like domain 2, triacylglycerol lipase)
- PIK3CA (phosphatidylinositol-4,5-bisphosphate 3-kinase catalytic subunit alpha)
- MAP2 (microtubule associated protein 2)
- TBK1 (TANK binding kinase 1)
- ATG12 (autophagy related 12)
- MAPT (microtubule associated protein tau)
- RNF2 (ring finger protein 2)
- SNORA29 (small nucleolar RNA, H/ACA box 29)
- WIPI1 (WD repeat domain, phosphoinositide interacting 1)
- ULK1 (unc-51 like autophagy activating kinase 1)
- HSPD1 (heat shock protein family D (Hsp60) member 1)
